Disease: Broad long bones
Species: Homo sapiens
Database: DisGeNET, all sources
UMLS: C4021630
Class: Finding

Score 0.1 to 0.3 (6):
- COL1A1 (collagen type I alpha 1 chain)
- COL1A2 (collagen type I alpha 2 chain)
- COL2A1 (collagen type II alpha 1 chain)
- COL11A1 (collagen type XI alpha 1 chain)
- GJA1 (gap junction protein alpha 1)
- HHAT (hedgehog acyltransferase)
